# inflammatory bowel disease 13

Organism: Drosophila melanogaster
Source: Alliance of Genome Resources disease annotations
Evidence codes: IEA electronic annotation

An inflammatory bowel disease that has material basis in variation in the ABCB1 gene on chromosome 7q21.1.

Associated genes (4):
- Mdr50 (Multi drug resistance 50): implicated via orthology, IEA based on ABCB1 (Hsa), Abcb1a (Mmu)
- CG10226 (uncharacterized protein): implicated via orthology, IEA based on ABCB1 (Hsa), Abcb1a (Mmu)
- Mdr65 (Multi drug resistance 65): implicated via orthology, IEA based on ABCB1 (Hsa), Abcb1a (Mmu)
- Mdr49 (Multi drug resistance 49): implicated via orthology, IEA based on ABCB1 (Hsa), Abcb1a (Mmu)

Identifier: DOID:0110893
Synonyms: ABCB1-RELATED CONDITION; IBD13
Parent terms: is a monogenic disease; is a inflammatory bowel disease
